# mmu-miR-382-5p

Organism: Mus musculus
Source: Enrichr library miRTarBase 2017
Set type: experimentally supported targets of a microRNA
Resource: http://mirtarbase.mbc.nctu.edu.tw/

Genes (11):
Msi2, Trim65, Lbr, Akap5, Klk5, Spryd4, Aass, Cnnm1, Xpo7, ZNF613, Tceanc2
